cellular response to virus (GO:0098586)
Drosophila melanogaster, FlyEnrichr library GO Biological Process GeneRIF Predicted zscore

Set type: genes predicted for the term from their co-expression with genes already linked to it

Genes (83):
- Acsl (Acyl-CoA synthetase long-chain)
- AkhR (Adipokinetic hormone receptor)
- alpha-PheRS (Phenylalanyl-tRNA synthetase, alpha-subunit)
- alphaTub67C (alpha-Tubulin at 67C)
- Apoltp (Apolipoprotein lipid transfer particle)
- Ask1 (Apoptotic signal-regulating kinase 1)
- Atg13 (Autophagy-related 13)
- awd (abnormal wing discs)
- bgm (bubblegum)
- BigH1 (Histone H1 variant BigH1)
- Brca2 (BRCA2, DNA repair associated)
- CG3632 (uncharacterized protein)
- CG42637 (uncharacterized protein)
- CG6178 (uncharacterized protein)
- CG6927 (uncharacterized protein)
- cnc (cap-n-collar)
- crq (croquemort)
- Cyp6u1 (Cytochrome P450 6u1)
- daw (dawdle)
- dsb (debris buster)
- E23 (Early gene at 23)
- eas (easily shocked)
- Efr (ER GDP-fucose transporter)
- et (eye transformer)
- fbl (fumble)
- Fdh (Formaldehyde dehydrogenase)
- fon (fondue)
- for (foraging)
- fs(1)M3 (female sterile (1) M3)
- Gba1b (Glucocerebrosidase 1b)
- GNBP3 (Gram-negative bacteria binding protein 3)
- gnu (giant nuclei)
- Gyc76C (Guanylyl cyclase at 76C)
- HDAC6 (Histone deacetylase 6)
- Hnf4 (Hepatocyte nuclear factor 4)
- Icmt (Isoprenylcysteine carboxyl methyltransferase)
- Idgf6 (Imaginal disc growth factor 6)
- Ilp6 (Insulin-like peptide 6)
- Indy (I'm not dead yet)
- Iris (iris)
- Irk1 (Inwardly rectifying potassium channel 1)
- Jabba (jabba)
- Lip4 (Lipase 4)
- lok (loki)
- Lsd-1 (Lipid storage droplet-1)
- Lsd-2 (Lipid storage droplet-2)
- mbc (myoblast city)
- mino (minotaur)
- Mondo (mondo)
- Mtpalpha (Mitochondrial trifunctional protein alpha subunit)
- Mtpbeta (Mitochondrial trifunctional protein beta subunit)
- mtrm (matrimony)
- Nadk1b (NAD kinase 1b)
- Nbr (Nibbler)
- Nurf-38 (Nucleosome remodeling factor - 38kD)
- otu (ovarian tumor)
- p38b (p38b MAP kinase)
- Pfas (Phosphoribosylformylglycinamidine synthase)
- PGRP-LE (Peptidoglycan recognition protein LE)
- PGRP-SD (Peptidoglycan recognition protein SD)
- pix (pixie)
- Prestin (prestin)
- pug (pugilist)
- Pxt (Peroxinectin-like)
- pyd3 (pyd3)
- QC (Glutaminyl cyclase)
- schlank (schlank)
- Sesn (Sestrin)
- Shmt (Serine hydroxymethyl transferase)
- Sin1 (SAPK-interacting protein 1)
- Sod3 (Superoxide dismutase 3)
- Sply (Sphingosine-1-phosphate lyase)
- Spn42Da (Serpin 42Da)
- Sps2 (Selenophosphate synthetase 2)
- ssp2 (short spindle 2)
- stck (steamer duck)
- sturkopf (sturkopf)
- Syx13 (Syntaxin 13)
- Thor (thor)
- Tig (Tiggrin)
- TotA (Turandot A)
- tsl (torso-like)
- whd (withered)
